pan complex
Homo sapiens, Harmonizome dataset COMPARTMENTS Text-mining Protein Localization Evidence Scores

A complex that possesses poly(A)-specific ribonuclease activity; catalyzes the message-specific shortening of mRNA poly(A) tails. Contains at least two subunits, known as Pan2p and Pan3p in Saccharomyces. (Gene Ontology, GO_0031251)

Set type: cellular component
Association: protein-cellular component associations from automated text-mining of biomedical literature
Measurement: association by text-mining

Genes (16):
PAN2, PABPC1, PAIP1, PAIP2, TOB2, PARN, DEDD, ATXN2, LSM1, PABPN1, CSN2, DLL1, BCR, XPO1, HIF1A, DNAH8
